G-protein coupled receptor activity (GO:0004930)
Caenorhabditis elegans, WormEnrichr library GO Molecular Function GeneRIF Predicted zscore

Set type: genes predicted for the term from their co-expression with genes already linked to it

Genes (200):
abts-3, acy-2, aex-3, aexr-3, amt-3, apt-9, arcp-1, C03H5.6, cab-1, cah-2, cah-6, cal-4, cdka-1, ceh-24, cest-19, cha-1, cho-1, ckr-1, ckr-2, clh-2, cmk-1, cpna-4, cpna-5, cpx-2, crf-1,
cwp-5, D1005.6, daf-37, dgk-1, dgk-3, dgk-5, DH11.5, dmsr-1, dmsr-5, dmsr-6, dmsr-8, dop-1, dop-2, dop-5, drn-1, dyn-1, eat-4, egl-2, egl-21, egl-3, egl-36, egl-47, exp-2, F10E7.9, F19C6.3,
F20A1.4, F20D6.8, F21D12.3, F25E5.16, F28E10.1, F32B5.7, F54C9.7, F54G2.1, fbxa-152, fbxa-222, flp-1, flp-9, frm-8, frpr-18, frpr-2, frpr-9, gar-1, gar-2, gbb-1, gbb-2, glb-23, glb-24, glb-25, glc-3, glr-3,
glr-5, gpa-3, gpa-7, gpcp-1, H01G02.3, H10E21.5, ida-1, ilcr-1, jip-1, jnk-1, K02F2.5, K09E4.4, kcnl-1, kcnl-3, kin-1, kvs-2, kvs-3, lgc-39, lgc-41, lgc-46, lgc-56, lgc-57, lgc-58, lge-1, lron-5,
madd-4, marc-5, mec-18, mfsd-6, mgl-3, mpz-1, nanp-1, nca-2, ncx-4, nep-11, nep-26, nhr-157, nlp-13, nlp-14, nlp-18, nlp-8, npr-10, npr-16, npr-18, npr-2, npr-27, npr-29, npr-3, npr-43, npr-7,
nrsn-1, nrx-1, nssp-61, nssp-70, pde-1, pde-3, pde-4, pdf-1, pdfr-1, pghm-1, pll-1, prhg-1, ptl-1, qui-1, R02D5.6, R10F2.5, rab-3, rbf-1, rga-6, rgs-6, rimb-1, sbt-1, scd-2, seb-3, ser-2,
shl-1, sipa-1, snet-1, snn-1, snt-3, snt-4, sol-1, srsy-2, ssr-2, sta-1, sue-1, sul-2, syd-1, T12A7.2, T13A10.2, T28D6.5, tag-180, tbc-16, tbc-8, tom-1, trk-1, trp-2, twk-17, twk-2, tyra-3,
ubc-17, ubc-21, unc-1, unc-10, unc-103, unc-104, unc-13, unc-17, unc-18, unc-2, unc-25, unc-41, unc-58, unc-7, unc-77, unc-79, unc-80, unc-9, VM106R.1, W05H12.1, Y54G2A.26, ZC581.9, zig-5, ZK265.7, ZK721.3
